# TGFBR/BMPR -> SMAD2/3 Signaling

Organism: Homo sapiens
Source: Enrichr library Elsevier Pathway Collection
Set type: genes taking part in a curated pathway
Resource: http://www.transgene.ru/disease-pathways/

Genes (14):
TGFBR1, SMAD3, TGFB2, SMAD2, SMAD4, SMAD6, GDF9, TGFBR2, SMURF1, BMPR2, SMAD7, TGFB1, TGFB3, SMURF2
